Organism: Macaca mulatta
Source: Gene Ontology annotations
Aspect: molecular function
Evidence codes: IEA electronic annotation

Genes annotated directly (1):
- TLR6 (toll like receptor 6): enables, IEA

GO term: diacyl lipopeptide binding
Binding to a lipopeptide containing a nonprotein moiety consisting of two acyl groups.
Identifier: GO:0042498
Synonyms: diacylated lipopeptide binding
Parent terms: is a lipopeptide binding
